Gene list: HEY2
Species: Homo sapiens
Database: Harmonizome dataset Pathway Commons Protein-Protein Interactions
Description: hes-related family bHLH transcription factor with YRPW motif 2. This gene encodes a member of the hairy and enhancer of split-related (HESR) family of basic helix-loop-helix (bHLH)-type transcription factors. The encoded protein forms homo- or hetero-dimers that localize to the nucleus and interact with a histone deacetylase complex to repress transcription. Expression of this gene is induced by the Notch signal transduction pathway. Two similar and redundant genes in mouse are required for embryonic cardiovascular development, and are also implicated in neurogenesis and somitogenesis. Alternatively spliced transcript variants have been found, but their biological validity has not been determined. [provided by RefSeq, Jul 2008] (NCBI Entrez Gene Database, 23493)
Link: http://www.ncbi.nlm.nih.gov/gene/23493
Set type: interacting protein
Association: protein-protein associations from low-throughput or high-throughput protein-protein interaction data
Measurement: association by data aggregation

Genes (19):
- HEY1 (hes related family bHLH transcription factor with YRPW motif 1)
- ARNT (aryl hydrocarbon receptor nuclear translocator)
- HDAC1 (histone deacetylase 1)
- SEL1L (SEL1L adaptor subunit of SYVN1 ubiquitin ligase)
- HAND1 (heart and neural crest derivatives expressed 1)
- HTT (huntingtin)
- ENO1 (enolase 1)
- HES1 (hes family bHLH transcription factor 1)
- SYVN1 (synoviolin 1)
- ATXN1 (ataxin 1)
- PLSCR1 (phospholipid scramblase 1)
- SIRT1 (sirtuin 1)
- DERL2 (derlin 2)
- SIN3A (SIN3 transcription regulator family member A)
- HDAC9 (histone deacetylase 9)
- NCOR1 (nuclear receptor corepressor 1)
- BTRC (beta-transducin repeat containing E3 ubiquitin protein ligase)
- CASP3 (caspase 3)
- HAND2 (heart and neural crest derivatives expressed 2)
